Structure: hypural 2
Species: Danio rerio
Database: Alliance of Genome Resources curated wild-type expression
Description: Hypural of the caudal fin dorsal to hypural 1. Supports the lower lobe of the caudal fin.
Identifier: ZFA:0001561
Parent terms: is a hypural
Aspect: zebrafish anatomy

Genes expressed here (2):
- dlx5a (distal-less homeobox 5a): (Larval:Days 14-20, RNA in situ) PMID:24858471
- sox9a (SRY-box transcription factor 9a): (Larval:Days 7-13, RNA in situ) PMID:17948314; (Larval:Day 6, RNA in situ) PMID:17948314
